Set: EZH2 H1-hESC hg19
Species: Homo sapiens
Database: Enrichr library ENCODE TF ChIP-seq 2015
Set type: target genes near binding peaks of a transcription factor in ChIP experiments
Resource: http://genome.ucsc.edu/ENCODE/downloads.html

Genes (2000):
MRPS18C, MELK, UBR7, IGF2BP3, DIRAS2, CREB3, DEPDC5, SEC24C, LIN37, ADAMTSL4, NUP54, SLC37A2, IPO7, RPL24, DNAJB4, COBLL1, CSTF2T, CCDC180, C1RL, ZNF112, KRT72, UBALD2, CRYGB, SPRY1, GPX3,
ZBED3, CRELD1, CITED2, RUVBL1, PCDHB3, APOBEC3B, PRPF3, MICAL3, TLCD1, HENMT1, SNX17, MIR202, RFFL, LOC100505715, EPHX4, TBL3, RAB4A, ATP5ME, COX19, SNAPC5, TSPAN5, KIF3C, ARHGEF4, C8orf82, AGPS,
LINC00207, RLIG1, SMIM10, MECOM, PRSS22, RNF121, SYK, APBA1, CMTM8, TMEM138, MAK, ADAM9, L3MBTL3, SNRPB2, TARS2, BECN1, OIP5, ARB2A, SNAPC3, MED29, SLC26A5, MAGED1, ARHGEF17, SNX16, LOC387723,
PICALM, GEMIN5, FOXO4, ZMYND12, ATP1A1-AS1, TEX22, SIRT6, ALG3, SPTBN1, MFAP1, HCN3, SPRYD4, EFNA1, BNIP3L, GPR83, CES1P1, DYNC2LI1, LURAP1, NALF1, ST20-MTHFS, LOC652276, RPL11, SLC25A39, MED22, ARPC4-TTLL3,
SNRNP200, GIMAP1, TTC17, ACBD7, RUSF1, CEP78, SAMD14, ALPK2, POLA2, PCMTD1, CFAP46, SNORD29, ARVCF, HDHD5, IFITM2, ZC3H6, ANXA4, TMEM35B, ZNF132, CLUHP3, ARHGEF3, ZNF282, EDC3, SEC11C, FOXO3,
SNX14, LOC100507557, LGR6, PARK7, VAMP8, SRSF11, HADHB, FAM149B1, CHST13, ANKRA2, GTF2H1, SYCE2, LINC00954, MCOLN1, DHRS4L2, LNX1, SPOPL, USP4, MRPL40, NSMCE1, SERPINI1, ZNFX1, DYNLT5, SEC62, ITGB3,
LOC730101, ACBD5, RBM22, FAM81A, SMG8, RBP4, NIPAL3, SEC13, CERT1, LUZP2, MIR4470, SDHAP3, SHISA4, PARP10, SERPINA1, ARSD, DNAH7, GALNT5, CACUL1, LOC100302650, TCP11, TOR2A, IL17REL, RAMP1, COL25A1,
TBXT, DARS1, SCML2, CPSF1, STK26, CDC7, LOC440356, FCF1, RWDD1, SSTR4, PODXL2, LOC644554, VANGL1, SLC25A15, PBLD, MAP2K6, PER3, MIR1200, IFNLR1, VGLL4, PHLDB3, LOC96610, SPOUT1, SLC25A18, UACA,
MTX3, UGGT1, KCNH7, KLHDC9, LOC284408, MFSD6, KCNA7, IPO13, FMO5, HAT1, SHROOM4, CSTB, PLEKHG5, NPL, PCSK7, MRPS18A, LOC392232, KIF5B, TSSK3, FDX2, FCSK, DDB1, ANXA6, LOC100507632, ZBED2,
ZNF273, CCDC9, MIR4800, TMEM120A, LOC100288432, PSTK, LOC374443, PIGG, ZNF19, LSM1, SLC9B1, PRMT9, CSTPP1, CRADD, PALM3, SF3A1, EAF1, BIRC3, TTC14, CST6, DSE, CEP83, PNPLA2, TRIM4, SLC4A9,
MRPL48, CAAP1, MBNL1-AS1, PGF, OVCA2, FGFR1, WDFY1, LOC100130238, ANO3, NUP188, RIC8A, NPHP3-ACAD11, MIR1260B, ZNF678, DPM1, ZSCAN16, SUGCT, ZSWIM2, PREX2, PABPC1L2A, NECAP2, FAXC, KBTBD7, LOC100507091, ZNF569,
C6orf52, DCTN5, BCRP2, CMC2, ELOA, RPA2, ATN1, C4orf33, LOC100507351, TRMT1L, CD47, ZNF704, UCHL5, DRD5, ZNF614, LOC100505483, PRKCG, CLDN1, LOC678655, KARS1, LITAF, IL36R, UBR3, WASF2, GPR61,
ITGB3BP, CGN, CHRNG, ZNF443, MIR1538, CCDC169, CIMAP3, LAD1, ATP6V1F, VWDE, TERF2IP, FAM241B, UGT3A2, ZCCHC24, ECT2L, LRP12, GADD45G, NCAN, TRIM37, CEP131, CCNB2, SLC34A2, FBXO43, CADPS2, HDDC3,
NACAD, TSPAN11, SIX5, HSP90B1, COL5A1, SNAPIN, LOC100499484, RPS6KA4, LOC641467, H3C1, GGA2, TEX10, PITHD1, FZD3, EXOC6B, TOMM34, RELN, TRA2A, C21orf58, B9D1, ELAPOR1, CUL4B, DICER1, EXO1, DLEU7,
ACTL8, L1TD1, ANKRD49, CLU, SLC6A6, LAMA2, TMEM14C, TCEAL4, UGT2B7, ANTKMT, DIXDC1, METTL6, MYBL1, LOC158376, P2RY8, KCNS1, TRIM67, DERL3, CARTPT, STARD3NL, NIPAL2, ERICH6B, BTBD9, NADSYN1, WNT9A,
CAMK4, ZNF600, CASKIN2, AASS, TTC3, HS1BP3, DICER1-AS1, CFAP210, DDOST, MIR3124, UBE2D4, MIR4515, ADAMTSL3, WDR36, NUDT11, MEGF11, MIR346, TLR2, HAPLN4, RBM5, HSD17B11, MPP1, FAM171B, GNMT, STRIP2,
FAM131A, TM9SF3, RGS9, STMN1, TM7SF2, CNTLN, PLCB1, SUDS3, PSMD8, ZNF221, ATOH1, MRC2, POLQ, DGCR6L, PPRC1, GJB5, GPR26, CPQ, BLOC1S2, THEM6, PPY, DPH3, FLJ33065, PJA1, ARMCX5-GPRASP2,
TMEM221, ODAD1, SHQ1, LIG3, PELO, ZMAT2, DRD3, FANCE, RAB18, CLINT1, DNAJC6, LRRC40, CSPG4, FAM234B, LOC100131320, NCAM2, LOC389705, PTPDC1, GNG4, EXOC7, FHDC1, GDAP1, IFTAP, MARCHF3, GPM6A,
RPS19BP1, LRFN5, DAPK2, OPLAH, NDUFA12, NOXO1, XK, ENOX2, ANAPC7, ZNF205, CDIPT, DEPDC1, RFX8, POLE, UAP1, LOC100505478, LY86-AS1, EIF2D, KCNK6, SCAMP3, MATN3, AFG2B, DMXL2, DISP1, MRPL47,
PLA2R1, MIPOL1, NWD2, PYGO2, FADS2, TMEM14A, HAR1B, TEP1, SLC22A23, TRAP1, LHX9, TMTC3, CROT, RAB38, AKAP5, FRS2, ST7L, SEC23A, VSTM2B, CYP2S1, SLC25A23, CCDC47, PPP2R5A, ARK2N, CLRN1-AS1,
PPP6C, NPHP3, PCDHA2, NDUFAF3, PIBF1, CAPZA1, VAT1, TMEM179, IFIH1, SKAP1, MOSPD2, ABLIM2, VEZF1, EIF1AD, HNRNPL, LOC100506343, MAP3K8, ALDH1L1, BTBD1, SPATA31E1, ZNF488, NDUFS4, RRAD, PDCL, EFTUD2,
SLC30A5, METTL3, TMEM41A, FPGT, PRSS50, GIN1, SNRNP35, RGS22, RBM48, DXO, WDR90, SEPTIN8, SMPD1, SOX4, MDM2, STEAP3, AARSD1, LOC285878, TMEM230, AGO1, PEX26, CWC22, MYCBP, NME6, FLII,
FOXE3, ACOX3, FA2H, HPS5, CMKLR1, DMAC2L, MED18, INTS8, HDLBP, SATL1, DIRAS3, CA1, POM121, CAPS2, LRRC36, TERT, WFS1, TAAR1, SLC16A9, HHIPL1, ZNF879, IKZF3, SIKE1, TTC38, RPS7,
CNST, RBM28, MRPS10, BRD10, HARS2, CAPNS1, MTRF1, ZNF285, GOLPH3, DEPDC4, NFU1, GABPB1, DIABLO, HDAC10, RANGRF, CA13, DDX23, MAF1, GNAI3, RAD51D, ARMH4, SDAD1, TMC7, LUC7L, ARRB1,
TSPAN16, NAPEPLD, TXNDC2, PER2, RDM1, VWA5A, NOL11, LOC100505894, CHST6, SETMAR, ZNF707, TMOD3, HOGA1, MRPL37, TMEM179B, LSM7, DMAC2, NFKB1, CWF19L1, SWT1, CCDC83, VPS39, TMED10, DUT, SDHAF4,
GDPD2, ADGB, TTLL7, HADHA, SLC15A3, SLC35B1, PSMA3, PEX3, SLC20A2, BCAT2, DPH7, EXOC2, SEC24D, SECISBP2, PTHLH, FAF1, ZNF740, MIEF1, ZNF500, ZNF501, PSENEN, ACBD6, MCTP1, STIM1, CA8,
ALDOA, CAPG, ELK1, SGO1, DGKG, GOSR1, TUBGCP5, DBF4B, SAMM50, ART3, SLC25A14, LY6S-AS1, ZNF346, DKK4, SQOR, NUP35, PLBD1, CGGBP1, COMMD4, ASB3, NIPSNAP3A, EIF3M, MARK1, CREB3L1, ARHGAP40,
DCX, DPY19L2P2, ECE2, SNORD104, ZDHHC3, MIR4540, KIFAP3, TMEM278, INTS14, LEKR1, VCAM1, ENTPD3-AS1, DDX55, RPP25, TSG101, SPATA2L, NPB, HES1, CFAP298, CITED4, PARP9, VWA8, SLC50A1, ZKSCAN8, TMEM59,
SCUBE3, GSTK1, YTHDC1, CIMIP5, NUFIP2, ZNF212, DSN1, TKFC, GPR180, TMEM67, ALG1, ABHD17B, INO80B, ACE, RARS2, STUB1, RAB33B, MCCC2, ABHD5, DEPP1, FGF1, RAD54B, LOC400027, PHOX2A, C22orf39,
LOC220906, PRORP, ABHD4, ABHD10, ZSCAN25, ATOX1, DYNC2H1, MIR17, EXOSC9, ARHGEF39, KPNA1, QARS, LINC00467, PCCA, CALHM5, ANKDD1A, NIT2, YY1AP1, WFDC10A, HIC1, TAF9B, POLE2, CHAD, CHCHD10, SLC14A2,
PCDH15, PRKAG1, RNF34, CRIP3, TGFB1I1, TGOLN2, PRSS30P, SLC60A1, SST, TSNAXIP1, LKAAEAR1, ITGB4, SHISAL2A, MIR100HG, PAN3-AS1, PRSS35, LAMC2, LOC253039, TSPYL3, SLC46A2, PIGL, ZNF561, ADGRL4, LOC389033, SFT2D2,
PTPRN, COX7A2, FSIP1, LRRIQ3, SGO2, PIP5K1A, TBC1D9, KCNK9, LOC729013, TOX3, CYP2J2, VIP, PIKFYVE, LOH12CR2, PCBP1-AS1, RABGEF1, ZSWIM6, SLC25A4, LRRC58, EEF2, BRINP1, PRRX2, YES1, DUS2, ALKAL1,
FANCC, TNS3, LPAR3, NMUR1, TMEM175, GOLGA4, ATG2A, LARP1, TOR1B, ARHGEF16, TENT4B, ZFP69B, MIR631, BRAF, TMEM161B, CFAP144, UPK1B, HSPA8, COG5, DPYD, ABCB10, ZNF234, SLC60A2, NIPA1, COQ10A,
LOC100505826, SCRN3, MIR1281, CCDC175, MIR4667, SPIRE1, TRMT44, ACAD11, KCTD20, RGS10, BICRAL, RPL10L, TARS1, GPHN, PLEKHJ1, PSMC6, TMX1, AXDND1, SPATA2, ACAP1, HMGCLL1, GXYLT1, CLSPN, GOLT1A, NMRK2,
TMPPE, ZMYM6, LOC148709, PLA2G4E, RYR3, CCDC82, EDRF1, SERGEF, ARIH2OS, ESD, SLC5A7, URI1, H2AC17, EIF2S1, DHRS1, CSTF2, RNF135, JCAD, RACGAP1, MTIF2, DYRK3, CORO7-PAM16, BCS1L, PVR, ZCCHC4,
EPHB6, LMNB1, KLHL7, BBS7, CCDC163, ACOT1, TSPYL1, MIR2114, ZSCAN9, RTL8A, MLPH, COX16, MAGEB6, DIRC3, GON7, PRKAB1, METTL2B, PHTF1, SMARCE1, HDAC2, SCYL3, AMER2, AHCYL1, CDH2, ERLEC1,
IL2RG, RALGAPA1, SKA2, PPP1R13L, MAT2A, SCAMP1, SLC25A45, SYT7, COMMD9, TBC1D19, EIF4G2, TMEM38B, TDG, GALE, SIRT1, CCNG1, INO80C, PALB2, RNASEH2A, GAST, BBS4, NR0B1, ABR, RAB27B, RPTOR,
LOC144486, NAPG, LCORL, CPEB1, INPP5B, PRICKLE4, SPIN3, C1GALT1C1, NUP214, ZNF575, COL14A1, JPH3, BORCS7, GAR1, NEK4, NAGLU, CLDN3, ZNF529, TGM2, MBLAC1, MARK3, TMEM37, NRDE2, OAS3, LOC100130581,
STPG2, LOC100288428, ARPC5, ORC5, BCAP29, ZDHHC14, NALCN, NRDC, ZNF416, BUD31, TYMS, KCND1, USP53, ICA1L, FBXO28, GLP1R, PSMC3IP, UBE2W, SPATA7, PITRM1, PLCXD1, ZC3HC1, RAMAC, RNF216P1, MACF1,
DEPDC1B, SCFD1, SPR, C10orf67, LCLAT1, GOSR2, MARVELD3, LOC100132111, NHLRC1, THBS3, LOC100506409, LINC02872, MIR31HG, TMEM101, PLSCR3, PIGY, SIAH3, AZIN1, NDUFS3, GIMAP1-GIMAP5, FAM171A2, AMDHD2, FGF12, SVIP, RARS1,
LINC02716, PNKP, POU2AF3, HCK, TSPAN6, RSPO4, PSMD14, ATP6V1E1, RAX, MTMR14, DHRS4, PGPEP1, ACTR5, EIF3D, ZFP1, ISOC1, SMAD9, SPATS2, RPL35, ZSCAN29, TRAPPC9, RINT1, IL4R, MIR330, LDHC,
DNASE2, HVCN1, ZBED10P, EFEMP2, NBPF3, MMP25, ENO1, LOC100133991, LOC729966, CLPSL2, ZNF197, TATDN3, PMM2, AKAP10, MTMR9, RRP8, PLGRKT, XTBD1, BLMH, ARFRP1, ATP6V1B2, MPZL2, UBE2L6, MGLL, LOC100286979,
PRPF18, R3HCC1, CLP1, FRMPD2, LOC100506866, TRPA1, LMO3, LOC100129518, RAB30, CCAR2, IFI6, BOD1L1, CCDC169-SOHLH2, RPL14, LOC285375, RPAP2, IQCC, TSC22D4, MCF2L, ORC3, LINC02870, INTS1, ZNF77, POFUT3, HDAC9,
TTC8, THUMPD3, LZTS3, CHMP6, CFAP161, CNBP, SFSWAP, ATRX, MED27, RARA, MED4, RAMP2, SEMA4C, AP1AR, MAP3K7, UQCRQ, LOC100271722, LOC728613, PKP3, ANKRD63, SNHG1, RAET1L, ALPI, FOXRED2, INAVA,
MAP3K9, RPL22L1, HTR5A, CDK1, LIN28A, ZNF773, CAMTA2, IPO4, NT5C2, RHBDD1, TLN1, ZNF256, GCN1, MIAT, VPS25, EXOSC7, CFAP97, CSTA, KIF20B, CHTF18, JPH4, ERI2, ARID1A, EFHD1, KIAA1217,
KLK7, SMARCD1, NCLN, IP6K2, XRN2, ZNF160, PRRC1, BAIAP2L2, NCMAP, KCP, DOCK11, DCP1A, BRF2, TTBK2, RPL15, GUCA1C, TBC1D20, FPGT-TNNI3K, ADAT2, KBTBD4, GAK, LOC100270804, RFC2, MBOAT1, MITD1,
CEP250, CACNA2D4, MCFD2, KLF3-AS1, SLC12A6, RNF224, MGC72080, EP400, BTAF1, DUSP5, ANP32E, RPL37A, CAP2, NRL, PCDHGC5, RPAP1, TAF6, SPNS1, GARS1, PRR18, PSMD1, PLXDC1, NUSAP1, E2F6, PET117,
LOC100505678, LOC92249, FLNC, BBS1, TTC13, CABCOCO1, VSIG10, ADAM15, FNIP1, MRPL10, GTF2B, CTR9, PEX39, ABAT, MIR4257, PGRMC1, SLC2A10, MRPS9, ADGRB1, TACR3, MTERF1, LRP10, CTXN2, ZNF461, ADORA2A-AS1,
SLC12A8, FLRT1, DOCK8, FREM3, SLIT2, GRIN1, SOAT1, METTL25, TRIP12, POLE4, MLF2, MRPL3, HIGD2B, LOC100505648, HELQ, MAP6, PPP1R1B, STK32B, MYBPC2, MRPL34, PLS1, LOC645166, EAPP, FRG1, TRARG1,
ASB7, P2RY6, HCG11, PSAP, HMSD, PARP3, SP110, UBE2I, ZNF573, LOC645431, ALG2, COQ6, SRPX, SINHCAF, CAT, TOPORS, DEF6, ANKRD34C, CDKL3, DUOX2, DNMT1, LOC648809, AASDH, SORCS3, SYF2,
EI24, HSPD1, SAAL1, POP7, QPRT, GLI3, ZNF446, FKTN, SPPL2A, MPPE1, BHLHA9, ANK2, MMP10, LYRM2, DPYSL3, CYMP, PNPT1, ABO, LOC646851, USH1C, MCMBP, FLJ40852, TFB2M, LOC100498859, EIF2AK2,
KLHL31, GSTO1, C7orf25, C2orf69, AMDHD1, VPS13C, SLC25A53, COPB1, PMPCB, SLC17A8, ARHGEF38, DCBLD2, DPY19L4, LOC100506688, IQSEC3, GOLGA7, TTLL13, ZNF846, WNT2, ZNF211, SHLD1, VPS11, SLC26A8, CCNB3, ZFP42,
CLVS2, SHC3, THAP2, DNAI2, SPDL1, LOC100130855, TYMSOS, TIGAR, CRTAP, PLCD4, SMIM3, STARD10, DMRTA1, WDR13, EMP2, RPP38-DT, LRRC15, TRMO, SPAG17, RMDN3, PTPN6, LOC100507053, MANBAL, HES7, SLC39A1,
GFOD3P, MYOM3, ZPR1, RO60, CAPRIN2, RAD1, XRN1, ZNF329, GRHL2, LONP1, ARPP21, MPZL1, CATIP, ZNF35, HSD17B14, NMNAT1, TMEM272, C18ORF21, FABP7, NAGPA, SLC5A5, ARPC4, C17orf75, UNC5CL, CARMIL2,
PRRG3, HPS3, RPS12, USP37, PRUNE1, NKAPP1, C2CD4C, EIF1B, CHD2, BICRA, NRROS, STOML2, CXADR, TTLL1, TRIR, UCP1, TTC4, SYTL1, NPHP3-AS1, WWOX, STRADA, COPS7B, NRCAM, SLMAP, GFM1,
DCTPP1, TRAPPC3L, TRAF5, SEMA3G, BRIX1, USP45, RASGRF2, LINC01547, FASTKD1, ERMN, TYW5, LRRC46, SCARNA2, ZNHIT2, CATSPER2P1, EXOG, FLJ45079, TRMT13, SNHG7, COL26A1, RASGRF1, OR6N1, PTPRE, RBM39, PRPSAP1,
SPPL2B, YIPF1, PDLIM4, SNORA8, BRCA1, RRAGD, TECPR1, PGBD1, LOC254128, NCK1, SLC67A2, JUNB, HARS1, ZNF79, NEMP2, HMG20A, PRKRA, TNFRSF14, CIC, PLD1, LOC100129250, ZNF708, MOGAT3, LDAH, DOCK9,
TEX264, COX6A1, ZNF226, MTERF4, CIRSR, LACC1, INO80, LEPROTL1, ZBED5, RAB11FIP2, KRAS, ZNF454, PSMB4, RAB39B, ARL8B, ATF7IP, PLRG1, MIR3928, RFC4, HDHD2, THAP10, POLR2M, NUDC, SLC33A2, DHX35,
COG6, CWC25, RFXANK, ZNF175, FAM3B, CDKL5, ALKBH3, SNORD99, ORAI3, NOL8, POLR3E, LOC100506810, ARHGAP36, INO80B-WBP1, LOC729178, SLC16A4, LIPT2, PRPF31, HMCN1, SELENOS, MYO5A, NUCB2, GHSR, FBXO4, ZNF764,
TBC1D5, VTRNA1-3, ECSCR, CHAF1A, MANF, CLVS1, MRPL44, TMEM131L, ABCA7, RAET1E, COA6, CACTIN-AS1, ESCO2, C3orf80, DNPH1, RBM25, TGFB3, PRELID2, ABCC4, ZNF14, PDE6D, TOR1AIP1, RIDA, RLN1, SLC22A2,
ZNF295-AS1, LOC728084, ATP6V0B, TNS1, NRM, LAMB2, LOC643837, KCNAB3, PRRG4, CDC6, MIR4741, GTF3C3, DENR, PLEKHM3, CNTN5, LOC338651, CHM, SHISA5, ELOVL6, MIR4520-1, SNAP47, DDX1, TMEM45B, POLE3, CDK7,
ATP6V1C2, SPO11, KDELR1, DDX18, MCM3, ZNF510, PDE10A, MRPL16, DAW1, NEURL2, PBX3, APLN, ALKBH5, KRIT1, CCDC88A, SUPT4H1, NDUFAB1, LINC00515, PSMB1, ARB2BP, DPYSL4, PAIP1, ARL2BP, DHRS4L1, ZNF302,
RNF212, RPS6KA2, RTRAF, SAE1, PLEKHA2, YME1L1, ALAS1, SAMD8, CYP7B1, NCKIPSD, CAMK2N1, HSPH1, LOC401052, SLC29A1, XPA, FANCA, WHAMMP3, PGCKA1, TMEM53, C3orf62, FUT9, ANKRD37, FLJ37035, ENDOG, CXCL1,
SCARB1, CCKBR, ADH5, ATP6V0E1, SH2B1, ETV3, TMEM215, TEX261, PLK5, CHIC2, TIMM29, NT5C, ZNF335, ZNF783, PBDC1, HS3ST2, NGF, RNMT, NUDT13, CUL5, EOLA1, USO1, ALDH3A2, PEF1, PEX5L,
THOC1, SMAD3, H4C16, JAGN1, TAF3, LAMA3, FAM184B, ARPC3, LOC147727, MGST2, PSMB7, ACTR3C, ALDH18A1, ERCC1, RAD51, CDK5RAP1, RBM4, MIR4710, SP3, VTRNA1-1, NUDT10, SUPT3H, NADK, SDC1, CDK5RAP3,
ADAM17, PXMP4, GBP2, IL17C, TOPBP1, RPL36, GTF2E1, KHNYN, SH3PXD2A, RBIS, LOC643037, SELENOH, TEFM, ATP6V1H, GRAMD1C, DRC8, DGLUCY, ZBTB4, OTUD4, PIGT, MFSD8, CRPPA, TFPT, MAD2L1BP, CETN3,
RPS6KA5, NOAZFP, C9orf43, PALM2AKAP2, SMIM15, LINC00339, ZNF470, MIR126, SYT4, KIAA0825, ATP5F1A, EID2, LOC728743, DNAJC10, KDM4A, CD55, OLFML2B, CNPY2, SPIN2A, DAP3, DHX40, EMC4, CX3CL1, TSEN2, ZNF878,
MIR1289-2, VPS26A, COG3, GPHA2, TP53BP1, VDAC3, XKRX, LECT2, SLC47A1, IFNAR2, RFC3, TBC1D13, SLC35A3, REEP4, ZNF8, MRPL9, ACOXL, SUGT1, CCDC88C, ABHD12B, C5orf15, ASIC4, FLCN, SV2C, CES5A,
PHACTR4, LAS1L, RPS6, CRB3, TTC19, THOC6, NSL1, ERLIN1, FBXW7, SPATS1, CCDC24, PTP4A1, SLC2A1, RPL35A, NENF, AGA, CLASP2, CPNE5, P4HA1, FLNA, RAB5IF, WAC, GDF3, ATP8B5P, PSMD6,
EXOSC3, MIR3652, FBXO6, APPBP2, ZDHHC8BP, POLR2A, ABCB4, AGO3, RIPOR2, GDF15, NAA35, CYP51A1, NUDT16, CYTL1, SNORD74, ESPL1, MRPS15, NECAB1, PTGR2, SLC75A1, ZBED11, ARSJ, UHRF1, SLC35F2, PCID2,
SSC4D, DACT2, SERP1, RBBP8, KEAP1, HIVEP3, SOFU1, CASC16, MIR372, TPP1, MNMIP1, TDRD3, MRPL15, BEX2, PAN2, POLR2L, IDH1, CBLC, LOC401588, RGMA, ROPN1L, LOC100128252, ZNF714, RGS5, TM6SF1,
ATP6V0A1, PDP2, TICRR, MIR676, TSHZ2, BTRC, GRHL1, RNF181, POLR2J4, CEP135, THBD, FBXO34, NT5C3A, RBM47, PPIL2, STK4, TRNAU1AP, TMEM150A, RRM2, KLHL21, PLEKHB1, RGS2, RNF123, CBY1, LOC100128071,
EP300, TJAP1, GCSH, FSTL3, LOC100287944, ZBTB17, SAR1B, CCDC63, MZT1, ELOF1, PKN2, VMA21, IFNA2, IFRD2, RBBP8NL, SEMA7A, RPL7L1, MGST3, SERPINE1, PARVG, PERP, CIART, GOPC, MIR3911, ING3,
PRIMA1, RPS9, CFAP74, USP30, PGBD2, ZNF630, MRPL30, NDUFA8, ZC3H12C, ANKRD18B, KIF7, ZC3H14, STAG1, PLA2G15, EIF3E, FHL1, DNTTIP2, TUBA8, SLC61A1, ATXN1L, URM1, CACNA2D1, CEP192, TMEM144, GALNT16,
ZBTB14, DENND2C, HUNK, TMEFF2, TSC1, KLHL32, NDFIP1, DNMT3A, ZNF546, PEX12, PSMC3, MOGAT1, DEF8, PIAS1, MIS18A, PODNL1, ISYNA1, ANXA2, TTC22, PLAGL1, CDCA7, PRRC2C, CORO7, LOC285441, SPATA32,
ALCAM, LTN1, DLG1, AFF4, RIMS1, SEPTIN11, NUPR1, GMPR, ENPEP, RAB37, SLC9C1, PLPP3, ZDHHC13, WDR76, EXOSC1, LOC100288748, FETUB, PURB, COA5, EIF2B4, URGCP, CRBN, UPF1, CFAP20, H2AC11,
ZSCAN12, HCG25, SYP, AKAP7, PHIP, RFWD3, LOC257396, PPM1L, NDUFS2, LOC100130691, CYB561D1, PDHA2, FITM2, SNORD12C, PUS7L, GOT2, SLC12A2, LOC100288846, NUDT21, USPL1, PEMT, CUL2, PLK1, CDCA4, NBN,
ALDH1B1, BAIAP3, MIR3917, NHLH2, KAZN, BET1L, CHRM4, CTNND2, PMVK, SLC4A4, MRPL11, VPS26B, XKR8, P4HTM, ZNF22-AS1, PPIL3, MCIDAS, ACYP2, CDC73, NPHS2, SPATA17, SLIRP-OT1, SUMF1, WFIKKN2, ADAM8,
H2AX, CYCS, MPI, CSF2RB, MATN4, SKP1, TMEM222, COMMD1, CHORDC1, ECI1, LINC00652, BORCS5, MIR3656, INTS10, KCNT1, VCAN, OTOP2, KLF14, ZNF622, OTOF, HPD, SEPTIN12, PRH1-PRR4, TMEM213, ACIN1,
FOXJ3, NSUN7, DECR1, SEC24A, LOC253962, TUBB3, CFAP300, MAPKBP1, HACE1, WDR89, LY6K, CEP295, RNF40, SLC22A4, ARHGAP27, ATG4C, MAP4K5, BORCS7-ASMT, C1QTNF2, B3GALT4, MYOF, TCEAL1, ERI3, SNHG9, STAT2
